# MP_ABNORMAL_MYELOID_LEUKOCYTE_MORPHOLOGY

Organism: Mus musculus
Source: MSigDB 2026.2.Mm, Mammalian Phenotype Ontology

any structural anomaly of a cell of the monocyte, granulocyte, or mast cell lineage

Members (1289):
Hycc1 Kcnip1 Upf3b Trio Ercc6 Duoxa2 Dnm2 Cartpt Ager Ric8b Gjc2 Lamp3 Lifr Klf15 Pkhd1l1 Relb Ighm Ffar2 Egr1 Clcn7 Foxn1 Was Cd19 Spink14 Lmna
Tnfsf11 Cdhr3 Cd177 Dcc Vcam1 Shcbp1 B4galt1 Usp25 Hdc Atp7b Prtn3 Gabarapl2 3425401B19Rik Kif5c Sele Il18 Glrb Acer1 Gt(ROSA)26Sor Tmem150b Igf2 Csf1 Rxfp2 Mepe Sart1
Ptpn6 Atp6v0d1 Ptgds Prss57 Siglecf Tor1b Fkbp5 Cers6 Il25 Tspan33 Asxl1 Slc3a1 Pik3r6 Ptprc Acta2 Parp12 Grp Impg2 Emc8 Cldn9 Ccbe1 Mir142hg Asah1 Gcnt4 Ar
Ccn3 Npsr1 Rel Cemip Inpp5k Kras Ctsk Thrb Itgam Gfi1b Zbtb46 Nfkbia Pomt1 Mllt10 Pcsk1 Traf6 Il13ra1 Wipf1 Tcaim Ldlr Clpp Zrsr2 Ankrd11 Tpsab1 Tmem121b
Tusc2 Dcaf15 Dok7 Ido1 Spata2 Tnfsf14 Rassf2 Ntrk1 Adgrl4 Cd22 Slc33a1 Pex7 Nedd4l Fbxo9 Sgpl1 Pla2g4a Macroh2a1 C5ar2 Timd6 Itgae Dpp4 Zfp260 Dusp12 Ccdc92 Msmp
Lmbr1l Pfkfb2 Ticam1 Tagln2 Parl Cd59a Cmklr1 Clock Rnf10 Nexmif Socs1 Prf1 Ncam2 Ms4a7 Chordc1 Nr3c1 Farp2 Tra2a Pkn1 Adgre5 Plac8 Lep Rasal3 Sirt1 Dpp3
Nod2 Dnal1 Ncoa5 Gulp1 B4galnt2 Rabgef1 Ppt2 Cerk Lrrk2 Sun1 Stra6l Stk4 Ngfr Jdp2 Pdk4 Nav2 Nsun5 Thop1 Pstpip2 Morc3 Arsg Trem1 Cd82 Pik3r5 Csf2rb
Arhgef1 Mexis Phldb2 C1qtnf7 Csf1r Dcstamp Sppl2a Il10rb Cstb Prkag1 Fas Clca1 Sorbs1 Plekho2 Marchf8 Gatad2b Cx3cr1 Mdga2 Zfp474 Fbxo10 Selplg Git2 Hnrnpd Pcsk9 Mapkapk2
Cd40lg Cd1d1 Tm7sf2 Limd1 Trap1 Amelx Slc25a17 Zfp36l2 Setx Cdc7 Cd34 Gpr183 Slc6a8 Il5ra Ldb3 Runx1 Nlrc3 Irag1 Nalcn Enpp3 Nwd1 Mrc1 Plaat5 Yipf6 Smad3
Adgre1 Cps1 Dok3 Nfkb2 Tyro3 Ikzf3 Ash1l Bcl2l11 Mgl2 Trex1 Lama4 Jam3 Psap Plce1 Cabp1 Irak3 Fbxo36 Ptgdr2 Arln Aars2 Rabggta Cyrib Psmb10 Smap1 Mmp11
Tmem8b Ano5 Susd4 Ankfy1 Col1a2 Cd68 Ccdc198 Slc13a3 Tbk1 Lyst Gm45837 Spta1 Timd2 Nedd1 Dido1 Coasy Wrn Il1rl1 Sting1 Sos1 S100a9 Chd7 Raf1 Bach2 Smoc1
Cdc42ep5 Ifi44 Nherf1 Sqstm1 Sirt7 Slc15a3 Has1 Itgb3 Epas1 Hells Pou2af1 Lyz2 Man2b2 Sipa1 Adipor1 Tlx1 Irgc Camsap3 Fastk Glra2 Clcnkb Ercc8 Abcc5 Tpcn2 Tnfaip8
Crbn Col4a3 Slc48a1 Snca Fbxw8 Dnaaf9 Cog6 Lyn Pthlh Nfatc2ip Sh3bp2 Fzd1 Slc35c1 Galr1 Tifab Abhd5 Ociad1 Slc25a46 Fgfr3 Msx2 Cd44 Irf8 Oscar Ache Ptpre
Ptn Gpr101 Socs3 Ctbs Ibsp Pla2g15 Camp Cx3cl1 Foxn2 Susd6 Hbs1l Arhgap25 Rb1 Zc3hav1l Podxl2 Fasl Idua Ctsa Il10ra Prdm11 Mpl Timp2 Elmod1 Esr2 Serpine1
Agr2 Il6st Fabp1 Mtor Alg1 Kmt2a Cftr Kit Trappc9 Prkdc Gfi1 Rad50 Hif1an Nos2 Abcd1 Trpm2 Csf3 Kcnj9 Dusp1 Mitf Mllt6 Gcsh Trib1 Ltb4r1 Vps33a
Clcn1 Ptpn2 Ank Rnase2a Mfsd8 Wac Cebpa Bckdha Adrb2 Gfus Il9 Col2a1 Prpf3 Grn Selp Trim31 Nras Bcar3 Nrxn1 Agtrap Ncoa2 Mir592 Abcc9 Cops7a Ppm1n
Defb3 Aspscr1 Lat Kmt2e Rap1gap Cimap1d Cish Treh Slc11a1 Son Rgs4 Plac9 Adora2a Herc4 Fbxl19 Mysm1 Smc5 Ctse Bscl2 Naglu Cd40 Nbeal2 Ctsm Fos Ppp2r5c
Mxd1 Adam8 Stk26 Gpr68 Mcpt1 Zfp207 Rsph9 Epg5 Metrn Cxcl14 Il17rb Fblim1 Nkg7 Fech Zfp398 Clptm1 Txnl1 Cxcl13 Acbd5 Postn Il23a Thbs4 Maea Mthfd1 Gpc3
Il4 Trp53 Boc Prox1 Dach2 Cd207 Tyrobp Olah Tnfaip8l2 Stat1 Hnrnph1 Brpf1 Ecm1 Tmem248 Batf3 Commd9 Fam221a Dph6 Abcb1a Gjd4 Sh3tc1 Csf2ra Tnfrsf1a Pgr Gata1
Hmox2 Lrrk1 1700016L21Rik Cebpe Rnf168 Rab19 Stau2 Galc E2f4 Iqce Bcl6b Armc2 Fam3a Atn1 Rtp3 Pan2 Atp6v0d2 Rfx5 Rarres2 Rnf216 Apbb1ip Il17ra Gpr17 Abhd12 Ciao2b
Cd81 Ccr1 Htt Fbxl18 Abcc2 Krt8 Herc6 Pi4ka Krt33b Ccr3 Taok1 Slc28a3 Cdkn1a Trem2 Agbl4 Zdhhc13 Pbx4 Il1r1 Ms4a4a Hspg2 Fut4 Il21r Spic Il5 Ptgs2os
Micu1 Pou2af3 Ccr2 Fzd9 Pias1 Hr Prg2 Sfrp4 Fbn1 Il36rn Tmem178 Mir338 Ppp2r1b Serpinb1a C4b Zeb1 Tet1 Prkcd Rag1 Mfng Prps1 Lbr Vps35 Crabp1 Samd9l
Soat1 Usp22 Otud6a Fam3d Mcemp1 Xrcc5 Npc2 Nos3 Bcr Mmp9 Sgce Sod1 Ccr5 Snd1 Sox21 F3 Arhgap15 Fam151b Ncor2 Esr1 Elfn2 Tmem219 Itgb7 Plscr1 Sparc
Il34 Pld4 Btk Birc3 Btrc Tbx20 Mmp2 Nlgn3 Tmem115 Sh2b3 Ptpn11 Arhgap21 Tspan2 Il2rg Lilrb4a Zc3h12d Lancl2 Id1 Mapt Nudt15 Cxcl1 Cacna2d1 Dmp1 1600014C10Rik Bloc1s4
Lpin3 Retnlb Bmal1 Rbp1 Snrnp40 Xdh Phyh Ggt1 Bbs5 Mir122 Capza1 App Wdr1 Acvr2a Bbln Ebf1 Zfp771 Ldha Marchf6 Sell Ms4a8a Avp Ace Ccr7 Nlrp1a
Ltbp3 Tmem268 Gnptab Hpse Tmem64 Tspan9 Sstr4 Alox15 Cdh10 Clec2d Ahcy Spns2 Hgsnat Hook3 Sbf1 Gimap6 Zfp35 Pla2g10 Lage3 Clk1 Tg Flt3l Fbxo28 Clstn1 Pdgfc
Slc29a3 Mgat4b Atf4 Gnb1l Tent5a Adamts16 Afap1l2 Tor3a Col10a1 Ing4 Cab39 Cntf Npas2 Lcn2 Dclre1c Syk Zftraf1 Cib1 Vcp Ppard Tnfrsf11b Abcd2 Tcim Bag3 Plp1
Sostdc1 Slc7a5 Fnip1 Flt3 Itch Rnaseh2a Rps9 Gnao1 Abce1 Neil2 Adipor2 Zfp595 Atp5mk Gulo Atp2a2 Chst15 Rnf208 Lmod3 Scarb2 Rgs10 Pdlim7 Npffr2 Npm1 Eef1d Plat
Inpp5d Tnfrsf11a Rft1 C9orf72 Cxcl15 Stat6 Lgals2 Msn Col4a5 Gnpda1 St6gal1 Ifitm1 Pycr2 Nckap1l Fosl2 Snx10 Dsg3 Qpctl Prkab2 Lum Fndc9 Bahd1 Btc Usp45 Atp6v1h
Cd200 Mfsd1 Sdhb Csf2 Brix1 Diaph1 Sgms2 Lgals3 Hectd1 Il13 Jak2 Slfn2 Blnk Clec4e Ecsit Abcg5 Rho Ptger4 Epsti1 Il4ra Acp2 Bnc1 Gnmt Hsd17b4 Dock11
Chmp4c C1qtnf4 Gpr137b Itgb6 Speg Serpinb2 Nqo2 Inpp4b Sfrp1 Peli1 Gmds Clec10a Mpp1 Npc1 Adss2 Klhdc7b Lrp5 Ppp2r2b Zfp467 Usp54 Ank1 Chrna7 Ube2j2 Tnfrsf1b Idh2
Spp1 Cfhr1 Atp5mg Suco Nfkb1 Nfe2 Ccl11 Ampd1 Ptger2 Nlrp12 Rnf149 Pard3 Foxo6 Ahnak Cldn18 Klk4 Ltbp4 Irs1 Il17a Ccr4 Fam161a Uaca P2rx7 Cp Aqp1
Siglec15 Plek2 Ier3 Fes Dlgap2 Clic5 Fhit Spred1 Man2b1 Arhgef16 Ube2u Adgrf5 Il10 Pla2g5 Cd47 Duox2 Usp32 Prkab1 Ins2 Synj1 Manba Dip2c Zfp106 Trib2 Bhlhe41
Lepr Tpsb2 Morrbid Kcna5 Kl Rasgrp1 Foxp3 Pik3c2a Ebi3 Cyp19a1 Cyth2 Bnip1 Plcg2 Pfdn1 Tet2 Wnt4 Pebp1 Il7 Kcne1 Senp1 Itln1 Mir142 Ccl3 Lair1 Ercc2
Mecom Cpa3 C2cd3 Lrrtm1 Clp1 Mc4r Hapln3 Abcg1 Acsm1 Chd9 Chia1 Bod1 Nlrp3 Wwox Ptgs2 Notch3 Mdk Ifnb1 Spag11a Rag2 Pnma8b Mtch2 Rnase6 Impact Psma8
Gab2 Adm2 Nampt Nkx2-3 Itgb2 Lsp1 Akr1a1 Mtnr1a Sec63 Aire Nos1 Tnf Pik3cd Hax1 Tob2 Hirip3 Vtcn1 Klhdc2 Fam210a Nxnl1 Cav1 Trpv5 Adipoq Esrra Got1
Ifngr1 Cyp1a1 N4bp1 Stk10 Btg1 Ccdc183 Golga2 Fstl1 Tcirg1 Ftl1 Stx11 Gpsm3 Fcer1a Wbp1 Ccl2 Hprt1 Tmub2 Selenow Zc3h12c Rab27a C5ar1 Phf8 Tlr4 Babam1 Mvk
Xylt1 Rgl1 Brd9 Ube2b Cxcr2 Ctsd Ftx Kdm1a Opn3 Emc4 Ocstamp Wfdc2 Hfe Tnfaip3 Glmp Lacc1 Lsm14a Spata24 Slc4a2 Chrna5 Hexb Neu1 Fcgr3 Usp21 Mpo
Myh9 Adar Sharpin Hjv Ttc7 Il33 Ace2 Eps8l2 Litaf Hrg Timp1 Icam1 Pitx3 Plcd1 Tgm2 Ccr6 Bcl3 Ccne1 Hhex Il22 Pla2g3 Vstm2l Cdh5 Eddm3b Kcnk13
Ang Dck Smpd1 C3ar1 Ciz1 Ppp4c Sftpd Crebbp Gcnt1 Rnf213 Kera Smpdl3b Mfap5 Sin3b Scg5 Katnal2 Cebpb Tlr5 Epx Bloc1s5 Lgals9 Itga4 Pax5 Spink5 Map3k9
Il6 Gigyf2 Slc7a7 Atp2b1 Abcb4 Thra Ifng Tmem256 Il36g Cxcl5 Gprc5c Qprt Cd300a Mif Galnt3 Il2ra Iapp Col17a1 Setdb2 Clec4g Kitl Riox2 Dtnbp1 Srpk3 Gns
Traf2 Yod1 Lif Mefv Pik3ap1 Nsg1 Cnn2 Chsy1 Atp5if1 Pkd1 Rtraf Cdc42 Il1rl2 Spink2 Pik3cg Epdr1 Bcl6 Trim39 Rexo2 Cd74 Mpz Ajuba Mgrn1 Mmd Ccl7
Gp9 Ciita Myb Hspa12a Acan Gpr55 Coro1a Amotl2 Cyp27b1 Atl2 Ndst2 Cxcl9 Tmub1 Ldlrad4 Popdc1 Arsa Mir223 Tti2 Abhd10 Sh3yl1 Npr3 Spns3 Rnf19b Cd209a Cbx5
Fhip1b Mir146 Pank3 Tmem127 Auh Tnip1 Cldn3 Hmgn5 Lrfn2 Il20ra Ahr Adtrp Atp1a3 Entpd5 Plau Slc37a4 Sik3 Kbtbd3 Prelp Hivep3 Pmepa1 Lbp Usp16 Rnf169 Mospd2
Pdia6 Steap4 Il17b Saxo1 Plcl2 Spz1 Slc9a6 Gsn Fgfbp3 Ep300 Gsx1 Chic1 Runx3 Setd5 Rigi Ifitm5 Galnt1 Lcn12 Ppbp Asl Pml Dkk2 C1ql3 Tomm5 Scyl1
Kiss1r Ptgdr Sugct Mmgt2 Art1 G6pc3 Arid4a Lipa Fam76b Ankrd46 Ly6a Map3k14 Spr Flnb Ugcg Ppt1 Tm4sf19 Gadd45a Il3 Drd2 Nfkbib Chi3l1 Ptch2 Lmo2 Camk4
Apof Ogg1 Slc6a6 Twsg1 Skic8 Cimip2b Ctsl Kcnj10 Prex1 Rbm7 Hddc2 Gba1 Chst3 Rela Cxcr4 Pth B3gnt6 Mslnl Zfp503 Nr4a1 Zswim1 Hck Cnot3 Zfpm1 Pcdh7
Rac2 Fam229b Jak3 Csf3r Ltbr Il18bp Ifnar1 Plekhm1 Bok Ctnnb1 Mdm2 Bmp7 Lta Stim1 Gsdmc Sbno2 Acoxl Kdm5a Crppa Zfand2b Cst7 Zdhhc12 Fbxw2 Rab33b Npy2r
Mcpt8 Irf4 Bcs1l Ryk Itgal Notch2 Ctu2 Arrdc4 Dicer1 Ikzf1 Eng Stk24 Cilk1 Msi2 Prss27 Apex2 Otud6b Zfp36 Sctr Unc13d Shisa6 Stat5a Hcst Ifih1 Pcdhb13
Myct1 Ndufs4 Bean1 Echs1 Cr2 Prph2 Ly6l Dock2 Bdp1 Hoxb8 Nagk Ubox5 Adgb Cpxm1 Adamdec1 Cers1 Ablim3 Myd88 Zfp574 Akna Runx2 Mki67 C3 Apc Iqcm
Pole4 D030056L22Rik Tardbp Arpc1b Rin3 Fancl Arhgef5 Cib2 Gimap5 Srgn Nup35 Slc20a2 Ramp1 Tph2 Cd209b Pilra Hoxa5 Synpo2 Lef1 Hmox1 Tcf7 Nfe2l2 Gnai2 Herc1 Cacybp
Ppp1r17 Thbs1 Sumf1 Ehmt1 Atm Spi1 Ppp1r18 Sdc4 Ube2w Tgfb1 Il2rb Cd101 Mfap2 Lig4

Exact source: MP:0008250
